protein C-terminal leucine carboxyl O-methyltransferase activity
Gallus gallus, Gene Ontology annotations

Catalysis of the reaction: S-adenosyl-L-methionine + [protein]-L-leucine = S-adenosyl-L-homocysteine + [protein]-L-leucine methyl ester. This modification occurs only at the oxygen atoms of the free alpha carboxyl group of a leucine residue at the C-terminus of the protein.

Identifier: GO:0018423
Synonyms: protein-leucine O-methyltransferase activity
Parent terms: is a protein C-terminal carboxyl O-methyltransferase activity; is a S-adenosylmethionine-dependent methyltransferase activity
Aspect: molecular function
Evidence codes: IBA biological aspect of ancestor; IEA electronic annotation

Genes annotated directly (1):
- LCMT1 (leucine carboxyl methyltransferase 1): enables, IEA; IBA
